Organism: Homo sapiens
Source: miEAA, GO Annotations indirect mature

microRNAs (88):
hsa-let-7a-5p, hsa-let-7b-5p, hsa-let-7c-5p, hsa-let-7d-5p, hsa-let-7e-5p, hsa-let-7f-5p, hsa-let-7g-5p, hsa-let-7i-5p, hsa-miR-122-5p, hsa-miR-1227-3p, hsa-miR-1243, hsa-miR-1251-3p, hsa-miR-1273h-5p, hsa-miR-148a-3p, hsa-miR-148b-3p, hsa-miR-149-3p, hsa-miR-152-3p, hsa-miR-155-5p, hsa-miR-16-1-3p, hsa-miR-202-3p, hsa-miR-214-3p, hsa-miR-219b-3p, hsa-miR-223-3p, hsa-miR-23a-3p, hsa-miR-23a-5p,
hsa-miR-26b-5p, hsa-miR-29b-2-5p, hsa-miR-302f, hsa-miR-30b-3p, hsa-miR-30c-1-3p, hsa-miR-30c-2-3p, hsa-miR-3120-5p, hsa-miR-335-5p, hsa-miR-3618, hsa-miR-3619-5p, hsa-miR-3654, hsa-miR-3661, hsa-miR-3689a-3p, hsa-miR-3689b-3p, hsa-miR-3689c, hsa-miR-378a-3p, hsa-miR-378b, hsa-miR-378c, hsa-miR-378d, hsa-miR-378e, hsa-miR-378f, hsa-miR-378h, hsa-miR-378i, hsa-miR-3929, hsa-miR-422a,
hsa-miR-4291, hsa-miR-4458, hsa-miR-4477a, hsa-miR-4478, hsa-miR-4500, hsa-miR-4519, hsa-miR-455-3p, hsa-miR-4697-3p, hsa-miR-4714-5p, hsa-miR-4728-5p, hsa-miR-484, hsa-miR-485-5p, hsa-miR-539-5p, hsa-miR-5589-3p, hsa-miR-615-3p, hsa-miR-622, hsa-miR-631, hsa-miR-6516-5p, hsa-miR-659-3p, hsa-miR-665, hsa-miR-6779-5p, hsa-miR-6780a-5p, hsa-miR-6785-5p, hsa-miR-6788-5p, hsa-miR-6799-5p,
hsa-miR-6883-5p, hsa-miR-6884-5p, hsa-miR-6888-3p, hsa-miR-6888-5p, hsa-miR-7106-5p, hsa-miR-7160-5p, hsa-miR-7162-3p, hsa-miR-761, hsa-miR-887-5p, hsa-miR-890, hsa-miR-9-5p, hsa-miR-934, hsa-miR-98-5p

microRNA set: cytolytic granule membrane (GO:0101004)
